Organism: Xenopus tropicalis
Source: Gene Ontology annotations
Aspect: molecular function
Further genes annotated only to more specific terms: 328
Evidence codes: IBA biological aspect of ancestor; IEA electronic annotation

Genes annotated directly (2):
- agrn (agrin): enables, IEA
- app (amyloid beta precursor protein): enables, IBA

GO term: signaling receptor activator activity
The function of interacting (directly or indirectly) with receptors such that the proportion of receptors in the active form is increased.
Identifier: GO:0030546
Synonyms: signalling receptor activator activity
Parent terms: is a signaling receptor regulator activity; is a molecular function activator activity
Child terms with annotated genes: transmembrane receptor protein tyrosine kinase activator activity (1); receptor ligand activity (328)
